Organism: Mus musculus
Source: TargetScan Mouse
Method: predicted from conserved seed matches in 3' UTRs; 8mer sites are usually the strongest, then 7mer-m8 and 7mer-A1

Predicted targets whose best site is 7mer-1a (52):
- Abat (4-aminobutyrate aminotransferase)
- Adcy6 (adenylate cyclase 6)
- Ago2 (argonaute RISC catalytic subunit 2)
- Akap1 (A kinase anchor protein 1)
- Akirin2 (akirin 2)
- Ank3 (ankyrin 3, epithelial)
- Appbp2 (amyloid beta precursor protein binding protein 2)
- Ar (androgen receptor)
- Arhgap26 (Rho GTPase activating protein 26)
- Astn2 (astrotactin 2)
- Cbln2 (cerebellin 2 precursor protein)
- Ctbp1 (C-terminal binding protein 1)
- Cygb (cytoglobin)
- Dlst (dihydrolipoamide S-succinyltransferase)
- Eef1akmt2 (EEF1A lysine methyltransferase 2)
- Fnta (farnesyltransferase, CAAX box, alpha)
- Fus (fused in sarcoma)
- Fyn (Fyn proto-oncogene, Src family tyrosine kinase)
- Gm9949 (predicted gene 9949)
- Hapln4 (hyaluronan and proteoglycan link protein 4)
- Hmbs (hydroxymethylbilane synthase)
- Hmgcr (3-hydroxy-3-methylglutaryl-Coenzyme A reductase)
- Hs2st1 (heparan sulfate 2-O-sulfotransferase 1)
- Itgb4 (integrin beta 4)
- Kcnb1 (potassium voltage gated channel, Shab-related subfamily, member 1)
- Kdm5b (lysine demethylase 5B)
- Luzp1 (leucine zipper protein 1)
- Micos10 (mitochondrial contact site and cristae organizing system subunit 10)
- Mindy2 (MINDY lysine 48 deubiquitinase 2)
- Mmadhc (methylmalonic aciduria (cobalamin deficiency) cblD type, with homocystinuria)
- Niban1 (niban apoptosis regulator 1)
- Nr2c1 (nuclear receptor subfamily 2, group C, member 1)
- Nxpe3 (neurexophilin and PC-esterase domain family, member 3)
- Olfm3 (olfactomedin 3)
- Pdap1 (PDGFA associated protein 1)
- Pdhb (pyruvate dehydrogenase (lipoamide) beta)
- Plagl1 (pleiomorphic adenoma gene-like 1)
- Ppp2r3a (protein phosphatase 2, regulatory subunit B'', alpha)
- Rad51d (RAD51 paralog D)
- Rfx7 (regulatory factor X, 7)
- Rnd3 (Rho family GTPase 3)
- Rnf139 (ring finger protein 139)
- Slc1a1 (solute carrier family 1 (neuronal/epithelial high affinity glutamate transporter, system Xag), member 1)
- Snx27 (sorting nexin family member 27)
- Synrg (synergin, gamma)
- Tlx1 (T cell leukemia, homeobox 1)
- Tsc22d2 (TSC22 domain family, member 2)
- Uck2 (uridine-cytidine kinase 2)
- Zbtb5 (zinc finger and BTB domain containing 5)
- Zfp384 (zinc finger protein 384)
- Zfp512b (zinc finger protein 512B)
- Zmiz1 (zinc finger, MIZ-type containing 1)

Predicted targets whose best site is 7mer-m8 (19):
- Ube2l3 (ubiquitin-conjugating enzyme E2L 3)
- Dnajc3 (DnaJ heat shock protein family (Hsp40) member C3)
- Kif1b (kinesin family member 1B)
- Zbtb34 (zinc finger and BTB domain containing 34)
- Klf12 (Kruppel-like transcription factor 12)
- Tanc2 (tetratricopeptide repeat, ankyrin repeat and coiled-coil containing 2)
- Aplp2 (amyloid beta precursor-like protein 2)
- Rasl12 (RAS-like, family 12)
- Kmt5b (lysine methyltransferase 5B)
- Gpm6a (glycoprotein m6a)
- Khdrbs1 (KH domain containing, RNA binding, signal transduction associated 1)
- Trps1 (transcriptional repressor GATA binding 1)
- Rimklb (ribosomal modification protein rimK-like family member B)
- Nrl (neural retina leucine zipper gene)
- Tent5c (terminal nucleotidyltransferase 5C)
- Ppara (peroxisome proliferator activated receptor alpha)
- Gm9875 (predicted gene 9875)
- Mypn (myopalladin)
- Tshz3 (teashirt zinc finger family member 3)

Predicted targets whose best site is 8mer (52):
- Arap3 (ArfGAP with RhoGAP domain, ankyrin repeat and PH domain 3)
- Kcna1 (potassium voltage-gated channel, shaker-related subfamily, member 1)
- Gm10676 (predicted gene 10676)
- Marcks (myristoylated alanine rich protein kinase C substrate)
- Vrk1 (vaccinia related kinase 1)
- Kcnd3 (potassium voltage-gated channel, Shal-related family, member 3)
- Ubxn4 (UBX domain protein 4)
- Cpsf6 (cleavage and polyadenylation specific factor 6)
- Prorsd1 (prolyl-tRNA synthetase domain containing 1)
- Nr1i3 (nuclear receptor subfamily 1, group I, member 3)
- Usp53 (ubiquitin specific peptidase 53)
- Serf2 (small EDRK-rich factor 2)
- Ptprt (protein tyrosine phosphatase receptor type T)
- Acvr2a (activin receptor IIA)
- Adam10 (a disintegrin and metallopeptidase domain 10)
- Ccdc141 (coiled-coil domain containing 141)
- Stag2 (STAG2 cohesin complex component)
- Galnt5 (polypeptide N-acetylgalactosaminyltransferase 5)
- Gcdh (glutaryl-Coenzyme A dehydrogenase)
- Pak4 (p21 (RAC1) activated kinase 4)
- Zfp652 (zinc finger protein 652)
- Ago1 (argonaute RISC catalytic subunit 1)
- Kcnn3 (potassium intermediate/small conductance calcium-activated channel, subfamily N, member 3)
- Zc3h10 (zinc finger CCCH type containing 10)
- Kcnb2 (potassium voltage gated channel, Shab-related subfamily, member 2)
- Uqcc1 (ubiquinol-cytochrome c reductase complex assembly factor 1)
- Pgf (placental growth factor)
- Arid4b (AT-rich interaction domain 4B)
- Rab5c (RAB5C, member RAS oncogene family)
- Tmigd1 (transmembrane and immunoglobulin domain containing 1)
- Zkscan16 (zinc finger with KRAB and SCAN domains 16)
- Letmd1 (LETM1 domain containing 1)
- Strbp (spermatid perinuclear RNA binding protein)
- Foxp1 (forkhead box P1)
- Nrf1 (nuclear respiratory factor 1)
- Ankrd13c (ankyrin repeat domain 13c)
- Kpna1 (karyopherin subunit alpha 1)
- Nadk2 (NAD kinase 2, mitochondrial)
- Usp7 (ubiquitin specific peptidase 7)
- Lrp8 (low density lipoprotein receptor-related protein 8, apolipoprotein e receptor)
- Zdhhc9 (zinc finger, DHHC domain containing 9)
- Ptpn7 (protein tyrosine phosphatase, non-receptor type 7)
- Kif21b (kinesin family member 21B)
- Gng12 (guanine nucleotide binding protein (G protein), gamma 12)
- Mtss1 (MTSS I-BAR domain containing 1)
- Pi4kb (phosphatidylinositol 4-kinase beta)
- Wscd2 (WSC domain containing 2)
- Klhl31 (kelch-like 31)
- Fnbp1 (formin binding protein 1)
- Elk1 (ETS transcription factor ELK1)
- Fbxo36 (F-box protein 36)
- Mkrn1 (makorin, ring finger protein, 1)

microRNA family: miR-409-5p
